GO term: positive regulation of smooth muscle cell chemotaxis
Species: Macaca mulatta
Database: Gene Ontology annotations
Description: Any process that activates or increases the frequency, rate, or extent of smooth muscle cell chemotaxis.
Identifier: GO:0071673
Synonyms: up regulation of smooth muscle cell chemotaxis; up-regulation of smooth muscle cell chemotaxis; upregulation of smooth muscle cell chemotaxis
Parent terms: is a positive regulation of smooth muscle cell migration; is a positive regulation of chemotaxis; is a regulation of smooth muscle cell chemotaxis
Regulates: positively regulates smooth muscle cell chemotaxis
Aspect: biological process
Evidence codes: IEA electronic annotation; ISS sequence or structural similarity

Genes annotated directly (2):
- MDK (midkine): involved in, IEA
- AIF1 (allograft inflammatory factor 1): involved in, IEA; ISS
